8-oxo-7,8-dihydrodeoxyguanosine triphosphate pyrophosphatase activity
Xenopus tropicalis, Gene Ontology annotations

Catalysis of the reaction: 8-oxo-7,8-dihydrodeoxyguanosine-triphosphate (8-oxo-dGTP) + H2O = 8-oxo-7,8-dihydrodeoxyguanosine phosphate (8-oxo-dGMP) + diphosphate. 8-oxo-dGTP is the oxidised form of the free guanine nucleotide and can act as a potent mutagenic substrate for DNA synthesis causing transversion mutations. 8-oxo-dGTPase hydrolyses 8-oxo-dGTP to its monophosphate form to prevent the misincorporation of 8-oxo-dGTP into cellular DNA.

Identifier: GO:0035539
Synonyms: 8-oxo-7,8-dihydro-2'-deoxyguanosine 5'-triphosphate pyrophosphohydrolase activity; 8-oxo-7,8-dihydro-deoxyguanosine triphosphate pyrophosphatase activity; 8-oxo-7,8-dihydrodeoxyguanosine triphosphatase activity; 8-oxo-dGTP pyrophosphohydrolase activity; 8-oxo-dGTPase activity
Parent terms: is a nucleoside triphosphate diphosphatase activity
Aspect: molecular function
Evidence codes: IBA biological aspect of ancestor

Genes annotated directly (1):
- nudt15 (nudix hydrolase 15): enables, IBA
